Gene group: Retrotransposon Gag like family (RTL)
Species: Homo sapiens
Database: HGNC gene groups
Description: The genes of this family have undergone major structural and functional changes that benefit their hosts during a process called domestication, generating new genes or regulatory factors and contributing to evolutionary diversity. The SIRH family alias derives from the resemblance of the genes to the sushi-ichi-related retrotransposon, but the genes are derived from an extinct retrovirus. The human genes were identified from a search for GAG homologs in the human genome. References: PMID:15716091, PMID:16979784, PMID:16155747, PMID:38220159.
Identifier: HGNC group 1409
Parent terms: subgroup of Gag like LTR retrotransposon derived genes

Members (12):
- RTL8C (retrotransposon Gag like 8C)
- RTL5 (retrotransposon Gag like 5)
- RTL8A (retrotransposon Gag like 8A)
- RTL3 (retrotransposon Gag like 3)
- RTL1 (retrotransposon Gag like 1)
- LDOC1 (LDOC1 regulator of NFKB signaling)
- PEG10 (paternally expressed 10)
- RTL10 (retrotransposon Gag like 10)
- RTL8B (retrotransposon Gag like 8B)
- RTL6 (retrotransposon Gag like 6)
- RTL4 (retrotransposon Gag like 4)
- RTL9 (retrotransposon Gag like 9)
